glutaryl-CoA dehydrogenase activity
Bos taurus, Gene Ontology annotations

Catalysis of the reaction: glutaryl-CoA + 2 H+ + oxidized [electron-transfer flavoprotein] = (2E)-butenoyl-CoA + CO2 + reduced [electron-transfer flavoprotein].

Identifier: GO:0004361
Parent terms: is a acyl-CoA dehydrogenase activity
Aspect: molecular function
Evidence codes: IBA biological aspect of ancestor; IEA electronic annotation

Genes annotated directly (1):
- GCDH (glutaryl-CoA dehydrogenase): enables, IEA; IBA
